# oxidoreductase activity, acting on the aldehyde or oxo group of donors, disulfide as acceptor

Organism: Candidozyma auris
Source: Gene Ontology annotations
Aspect: molecular function
Evidence codes: IEA electronic annotation

Catalysis of an oxidation-reduction (redox) reaction in which an aldehyde or ketone (oxo) group acts as a hydrogen or electron donor and reduces a disulfide.

Genes annotated directly: enables, IEA (4):
CJI97_001908 CJI97_003857 B9J08_002363 B9J08_003785

Identifier: GO:0016624
Synonyms: oxidoreductase activity, acting on the aldehyde or oxo group of donors, disulphide as acceptor
Parent terms: is a oxidoreductase activity, acting on the aldehyde or oxo group of donors
Child terms with annotated genes: oxoglutarate dehydrogenase (succinyl-transferring) activity (2); pyruvate dehydrogenase (acetyl-transferring) activity (1)
